Organism: Homo sapiens
Source: ChEA3 tissue library, retina
Content: genes co-expressed with the factor in samples of this tissue

Co-expressed genes (299):
BRINP3, RP11-174C7.1, SMOC1, BTG1, MPP7, AMER2, PDE4D, BTAF1, PIK3R1, TRIM9, SPINK13, NEUROD4, RLF, PDE3A, CCNG2, CNOT6L, ARID4B, LHX4, RPL12P30, ZNF654, IPMK, ATP2B1, FAHD2P1, NADK2, UBE2L2,
RP11-213G2.3, DPP3P2, RP3-406A7.3, CYP3A7, NR1D2, USP47, RALGPS2, JMY, BTBD8, YTHDC1, ARL6, PHF3, CILK1, PRDM1, ZNF638, MARCHF1, GPC5, MRLN, VXN, TMEM132B, RP1-97D16.1, CAPN7, PAG1, LHX9, GS1-304P7.2,
CCDC181, PLCL2, TMEM244, GPM6A, EPHA3, ZNRF2, FZD10, ZHX1, CERKL, MPPED2, FABP5P4, RBAK, CSRNP3, KDM5B, SAMTOR, TTC21B, GS1-304P7.1, SART3, ZBTB18, ZNF721, MATCAP2, AUH, FRYL, ABCC2, MED13L,
GRAMD1C, AFTPH, LEMD1, ARMC8, GPBP1, ZFP37, RPL18P11, TTC32, MATR3, GAS1, TFAP2E, UNCX, KMT2E, RP11-1021O19.2, DENND4C, CLASP2, CDKN2AIP, CXXC4, NPY1R, BHLHE22, ANGPTL1, RSBN1, RSPO2, VIPR2, RAD1,
BOD1L1, TXNDC16, LMBRD2, KDM3A, PSIP1, KMT5B, PPM1A, BCLAF1, OGA, PIBF1, UBA5, ZNF510, ING3, PCF11, NBEA, P2RY1, ZDHHC17, EPC2, ARID4A, STXBP5L, RICTOR, RORB, LCA5, BAZ2B, UBXN4,
EPHA7, UNGP3, ANKRD33B, NEUROD1, ACVR2A, GULOP, TOP2B, EML1, SF3B1, AF196972.4, SLF1, NDUFS5P1, PDIK1L, PEX1, CUTC, PPP1R15B, B3GLCT, PTPRR, ZNF488, CTD-2146O16.1, TMF1, RCBTB1, ARB2A, SPTSSA, RP11-736N17.11,
SCARB2, XPA, RSBN1L, KANSL2, PPM1L, RMND5A, C9orf72, ZNF879, TTC33, MAP7, AC018712.2, PZP, ILDR2, ZNF197, NKD1, MMD2, NAA35, KAT2B, ZNF292, HOXC5, TADA1, PDE1A, FBXO3, SRPK2, NDRG1,
EPS8, ZMYM5, GTF2I, PROKR1, CHL1, ATF7IP, H3-3B, LGR4, ZNF143, RASGEF1B, PLD4, MON2, PTAR1, MEIS1, SEMA5B, RSRC2, SLAIN1, FBXO9, EFCAB7, PPP6R3, STUM, CTD-2139B15.1, TET1, NIPBL, H2BC21,
PTPN13, CREBZF, PCM1, FBXO30, PAN3, RHOT1, GLCCI1, ECEL1P3, SLC7A5P2, INTS8, NRCAM, LATS1, STON2, CDADC1, METTL14, PCDHB4, NANOGP4, NDUFB4P2, CADPS, ZBED8L, RP11-958J22.2, CWF19L2, DST, EIF4A2, FRAT2,
CH17-38B12.4, PCDHB2, AGO4, DCAF8, DYRK2, KDR, CIB4, ANKRD26P4, ID4, CDON, CRB1, MSL2, IFT88, RP11-569H17.1, RB1CC1, BMAL1, EAF2, SSX2IP, VPS36, TTF1, CFL1P7, MIER3, ZIC5, MTMR6, RP11-360O19.5,
DDX59, CNGA3, RNF43, EPC1, ANKRD13C, SERPINE4P, PHIP, RP11-3B12.4, GKAP1, FBXW7, LRRC3B, ELF2, CRYBG3, ZDBF2, IRX5, CAND1, U2SURP, FAM184A, ZC3H12C, ZFP62, TASOR, NIPAL1, TRAPPC13, NEUROG2, RP11-299L17.1,
UBA3, MAP4K3, RP11-143N13.3, COG3, ZNF34, IKZF5, LZTFL1, UBXN7, SSBP2, BMS1P13, ZNF326, STAG1, FZD3, SLC22A23, AGGF1, TUT7, MARK3, SPICE1, SMIM13, TLL1, TMX1, RNF182, SMARCA5, COX20

Transcription factor: POU3F3 (POU class 3 homeobox 3)
